# AIM2 inflammasome complex assembly (GO:0140970)

Organism: Homo sapiens
Source: miEAA, GO Annotations indirect mature

microRNAs (10):
hsa-miR-34a-5p, hsa-miR-6837-3p, hsa-miR-1-3p, hsa-miR-1236-3p, hsa-miR-202-5p, hsa-miR-4712-3p, hsa-miR-6515-3p, hsa-miR-6754-3p, hsa-miR-412-3p, hsa-miR-337-3p
